Organism: Bos taurus
Source: Gene Ontology annotations
Aspect: biological process
Evidence codes: IEA electronic annotation

Genes annotated directly (1):
- ADGRG6 (adhesion G protein-coupled receptor G6): involved in, IEA

Further genes annotated to more specific terms (15):
ARHGEF10, CNTNAP1, DAG1, ERBB2, GRB2, HRAS, MAPK3, MYOC, NCMAP, NDRG1, PI4KA, PRX, RAF1, SIRT2, SOD1

GO term: Schwann cell differentiation
The process in which a relatively unspecialized cell acquires the specialized features of a Schwann cell. Schwann cells are found in the peripheral nervous system, where they insulate neurons and axons, and regulate the environment in which neurons function.
Identifier: GO:0014037
Parent terms: is a glial cell differentiation; part of peripheral nervous system development
Child terms with annotated genes: Schwann cell development (16)
